# regulation of endoribonuclease activity (GO:0060699)

Organism: Homo sapiens
Source: miEAA, GO Annotations indirect mature

microRNAs (48):
hsa-miR-125a-5p, hsa-miR-125b-5p, hsa-miR-134-5p, hsa-miR-144-3p, hsa-miR-149-5p, hsa-miR-15b-5p, hsa-miR-16-1-3p, hsa-miR-182-5p, hsa-miR-193b-3p, hsa-miR-2115-3p, hsa-miR-23b-3p, hsa-miR-25-3p, hsa-miR-296-3p, hsa-miR-31-5p, hsa-miR-3118, hsa-miR-3121-3p, hsa-miR-3164, hsa-miR-3173-3p, hsa-miR-320a-3p, hsa-miR-3529-3p, hsa-miR-3671, hsa-miR-421, hsa-miR-4428, hsa-miR-4450, hsa-miR-4468,
hsa-miR-4484, hsa-miR-4521, hsa-miR-4696, hsa-miR-4709-5p, hsa-miR-5186, hsa-miR-5197-3p, hsa-miR-520d-5p, hsa-miR-524-5p, hsa-miR-586, hsa-miR-598-3p, hsa-miR-607, hsa-miR-625-5p, hsa-miR-646, hsa-miR-6809-5p, hsa-miR-6820-3p, hsa-miR-6888-5p, hsa-miR-6891-5p, hsa-miR-8053, hsa-miR-8087, hsa-miR-92a-3p, hsa-miR-92b-3p, hsa-miR-93-3p, hsa-miR-93-5p
